Disease: Tooth Loss
Species: Homo sapiens
Database: Rat Genome Database disease ontology annotations
Description: The failure to retain teeth as a result of disease or injury.
Identifier: DOID:9003228
Parent terms: is a tooth disease; is a periodontal disease
Evidence codes: IAGP association of genotype and phenotype

Genes annotated directly (1):
- FERMT1 (FERM domain containing kindlin 1): IAGP from ClinVar PMID:14962093
